Set: ZNF114 human tf ARCHS4 coexpression
Species: Homo sapiens
Database: Enrichr library ARCHS4 TFs Coexp
Set type: genes whose expression correlates most with the named gene across public RNA-seq samples
Resource: http://amp.pharm.mssm.edu/archs4

Genes (299):
AB019441.29, ABC7-42404400C24.1, ABCB9, AC004019.10, AC005176.2, AC007272.3, AC008565.1, AC010980.2, AC012671.2, AC073657.1, AC096649.1, AC097713.5, AC133141.1, AC156455.2, ACKR2, ACOXL, ACYP1, ACYP2, ADAMTS7P4, ADAMTSL3, ADGRD2, AGAP12P, AL354828.2, AL365202.1, ANKRD6,
ANKRD62, ANO8, AP006285.1, AP006285.2, ATP1A4, BCL2L14, BORCS8, C10orf67, C12orf76, C16orf95, C1orf54, C2orf81, C2orf92, CATSPERG, CBX1P1, CCDC122, CCDC186, CCDC28B, CEP19, CFAP119, CFAP92, CFAP97D1, CFL1P1, CHD6, CHRNA7,
CIBAR1P2, CLDND2, CMC2, COX18, COX6B2, CRIPTO3, CRX, CTC-281F24.3, CTC-479C5.11, CTC-539A10.7, CYB5R5, CYP3A43, DNAJC18, DYNLL1P1, EEF1A1P41, EEF1AKMT1, EFCAB3, EFCC1, EGFL8, EIF4E, ELMOD3, ESPN, EXOSC8, F8A1, FAM151B,
FAM221A, FGF11, FLJ42102, FN3K, FUT1, GALNT16, GALR1, GCSHP3, GINS2, GLB1L3, GNG5B, GS1-531I17.3, GSG1, GTF2H2, GUSBP3, HAUS2, HCAR1, HELLS, HERC2P5, HERC2P8, HMGB1P24, HMGB1P39, HNRNPA1P4, HSD11B1L, HTN1,
HYKK, INIP, IZUMO1, IZUMO2, KCNG4, KCTD19, KHDC1, KIF6, KIR3DX1, KRT42P, KRTAP9-6, LIAS, LINC02210, LINC02898, LINC03042, LPO, LRRC42, MAB21L3, MARVELD3, MC2R, MCF2L2, MKRN3, MORN3, MPLKIP, MRPL43,
MTCO1P25, MTCYBP22, MTND4LP1, NANOG, NDN, NEK2, NKAIN4, NPAP1, NPFFR1, NUGGC, OLA1P3, OR7D2, OXT, PCBD2, PCDHA10, PCLAF, PCYT1B, PDCD6IPP2, PDCD7, PDE11A, PDE4C, PDP2, PGM5P2, PIF1, PIGBOS1,
PKD1L2, PLEKHD1, PMVK, PNPLA3, POLR1G, POLR3K, PPARA, PPP5D1P, PRR19, PTGIR, PTGR2, RILPL1, RNFT2, RP11-1042B17.1, RP11-1348G14.1, RP11-141C7.3, RP11-159H22.1, RP11-165H4.2, RP11-168A11.4, RP11-169L17.3, RP11-213G2.5, RP11-216N21.2, RP11-240B13.2, RP11-270M14.1, RP11-286N22.8,
RP11-296O14.1, RP11-297B17.2, RP11-326E7.1, RP11-367H5.8, RP11-40C6.2, RP11-422P24.9, RP11-448N11.2, RP11-463H24.1, RP11-471B18.1, RP11-472B18.1, RP11-536C10.3, RP11-551L14.4, RP11-55K22.2, RP11-570L14.1, RP11-578O24.2, RP11-583F2.1, RP11-586D19.1, RP11-61F5.1, RP11-706O15.8, RP11-74M13.4, RP11-77H9.1, RP11-791G16.2, RP11-814E24.1, RP11-83J16.3, RP11-94D20.1,
RP1L1, RP3-348I23.3, RP3-375P9.2, RP3-499B10.3, RP4-535B20.2, RP4-756H11.5, RP5-878I13.1, RP5-890O15.3, RPL13AP7, RPL17P1, RPL19P21, RPL29P33, RPL34P1, RPL5P32, RPL7P23, RPL7P29, RPL7P8, RPL7P9, RPL9P18, RPS10P3, RPS20P5, RPS24P17, RPS2P35, RPS3AP34, RPS6P20,
RPSAP20, SALL4, SCN11A, SEPTIN12, SEPTIN7P2, SKA1, SLC14A2, SLC25A30, SLC44A3-AS1, SLC52A1, SMIM11B, SNRNP35, SNRPD1, SOX3, SPINK9, SPMIP5, STK33, TARS2, TAS2R4, THRAP3, TLCD2, TMEM105, TMEM116, TMEM134, TMEM170A,
TMEM208, TMEM213, TMEM266, TMPRSS12, TNFRSF25, TNRC18P2, TNRC6B, TPTE2P2, TPTEP1, TSSC2, TUBAP2, UFL1, UGT2A1, UHRF2P1, UPF3A, UPF3AP2, UQCRHL, USP16, USP49, VASH2, XPNPEP3, ZBTB46, ZBTB8B, ZDHHC11B, ZFHX2,
ZFP42, ZNF286B, ZNF321P, ZNF347, ZNF425, ZNF43, ZNF431, ZNF619, ZNF665, ZNF713, ZNF714, ZNF716, ZNF724, ZNF766, ZNF784, ZNF814, ZNF827, ZNF839, ZNF843, ZNF850, ZNF891, ZNF90P3, ZNHIT3, ZSWIM7
